cortical actin cytoskeleton
Homo sapiens, Harmonizome dataset GO Cellular Component Annotations 2023

The portion of the actin cytoskeleton, comprising filamentous actin and associated proteins, that lies just beneath the plasma membrane. (Gene Ontology, GO_0030864)

Link: http://amigo.geneontology.org/amigo/term/GO:0030864
Set type: cellular component
Association: gene-cellular component associations from curated gene annotations
Measurement: association by literature curation

Genes (45):
ACTN1, ACTN2, ACTN3, ACTN4, AKAP13, CAPN2, CDH1, CDH2, CLDN5, COBL, CORO1A, COTL1, DYNLL1, EEF1A1, FLOT1, FLOT2, GCOM1, GSN, GYS2, LANCL2, LASP1, LLGL1, LLGL2, MISP, MLPH,
MYADM, MYO1A, MYRIP, PLEKHH2, RAPGEF3, RDX, SHROOM1, SHROOM2, SHROOM3, SHROOM4, SLC2A1, SPTA1, SPTAN1, SPTB, SPTBN1, SPTBN2, SPTBN4, SPTBN5, TRPV4, WDR1
